# XPO4

Organism: Homo sapiens
Source: Enrichr library BioPlex 2017
Set type: proteins that physically interact with the named protein or belong to its complex
Resource: http://bioplex.hms.harvard.edu/

Genes (23):
ALDH3A2, BSG, CA14, CD274, CD70, COMTD1, EPHA1, FZD10, HACL2, LRRC4, OPRM1, P2RY12, PACC1, PNKD, PTGER3, RP2, SCN2B, SIGLECL1, TNFSF13B, UXS1, VASN, VIPR2, VSIG2
